# ICD10:E72

Organism: Homo sapiens
Source: DISEASES (Jensen lab), knowledge channel; confidence from 1 to 5

Genes annotated directly: confidence 5, MedlinePlus | confidence 4, UniProtKB-KW (7):
- BCKDHA (branched chain keto acid dehydrogenase E1 subunit alpha)
- DBT (dihydrolipoamide branched chain transacylase E2)
- BCKDHB (branched chain keto acid dehydrogenase E1 subunit beta)
- PAH (phenylalanine hydroxylase)
- SLC3A1 (solute carrier family 3 member 1)
- SLC7A9 (solute carrier family 7 member 9)
- GCDH (glutaryl-CoA dehydrogenase)

Genes annotated directly: confidence 5, MedlinePlus (66):
AASS ABAT ACAT1 ACSF3 AHCY ALDH4A1 ALDH5A1 AMT ARG1 ASL ASS1 AUH BTD CBS CLPB CPS1 CTNS D2HGDH DCXR DLD DNAJC19 FAH FH GAMT GATM
GLDC GNMT GSS HAL HGD HLCS HPD IDH2 IVD L2HGDH MAOA MAT1A MCCC1 MCCC2 MCEE MMAA MMAB MMADHC MMUT MTHFR MTR MTRR NAGS OPA3 OTC
PCCA PCCB PEPD PHGDH PPM1K PRODH SERAC1 SLC22A5 SLC25A1 SLC25A13 SLC25A15 SLC6A19 SLC6A8 SLC7A7 TAFAZZIN TAT

Genes annotated directly: confidence 4, UniProtKB-KW (7):
SUGCT, GCH1, ETFB, ETFDH, ETFA, QDPR, PTS
